Gene set: bind
Species: Homo sapiens
Database: Harmonizome dataset GeneRIF Biological Term Annotations
Set type: biological term
Association: gene-biological term associations from literature-supported statements describing functions of genes
Measurement: association by literature curation

Genes (1197):
RIGI CCND3 MAD2L2 CASP8AP2 CXADR SREBF1 IPO13 GGA1 KMT2A IL21 MIR200A TUFM NR1D2 NOXA1 TAS1R3 LAMP2 NCK1 ADAM17 TLR2 CASP1 GBP2 GATA3 KITLG ARID4A MYCN
HMBOX1 ELN SCRIB DCTN1 PDCD1 CASP8 DNAJA1 MIR16-1 CUL1 HMOX1 FOXA2 ESR2 SMARCA4 NANOG PMP2 AGO1 MUC1 SELL SLCO4C1 IL6ST DDX21 MRAP MAD2L1 CTCF HOXC4
BAX SPI1 TAP1 CCL11 ARRB1 PAPPA IFIH1 PEX5 ZMYND11 ADAMTS7 ZP3 SERPING1 HIF1A FSHR XRCC6 TP53 MUSK CCN2 PPARG SERPIND1 AJUBA CD44 HUS1B FIS1 MR1
PPARA RUVBL2 SNCB BBC3 IGFLR1 MSTN ARAP3 PHETA2 MIR23A CDX2 URI1 GHRL PDGFRB MAX NFKB1 RPS4X RAD50 FN1 RXRA REG3A C5AR2 IRF7 HYOU1 IL2RG TAPBPL
TERF1 FGF9 PRKAR1A DAAM1 RELA VWF ADAMTS4 CD36 IKBKG EFEMP2 CARD10 FUS RBP2 HSP90AB1 DNM1 MDM2 SAP18 DYSF IFNK PAX5 ERBB2 PML VTN HAMP MCC
RCC1 ZBTB33 LSM11 FBLN5 TICAM1 TERC DOK2 PPP1CA CDKN1A BANF1 ONECUT1 CIAPIN1 KLRC1 ITGAX NPHS1 CALR FBN1 PDZD8 CCNA2 PRKAR1B LAT2 CHEK1 HIP1R NBN SET
MYO5C IGFBP1 FMR1 ATM LHCGR IFNB1 HAPLN1 BCL2L1 SCML2 KRT10 AFP HSPG2 SLC11A2 ORC2 SFTPA2 MIR31 TGFB1 ABCA3 XIAP MIR146B UBASH3A LAMC1 HAND1 NFAT5 CLIP1
MIR15A RPLP2 WWP2 ADRA1A FPR2 KPNB1 SAV1 F2RL3 GOLPH3 SCARF1 ABCA7 LINGO1 RGL2 LGALS8 ATXN1L TUBG1 L3MBTL1 PSCA CCL3 RPS9 HSF2 PRKCE HLA-DRB1 MMP13 NUP35
WFIKKN2 ERLIN1 SALL4 JAK2 SMC1A LHX3 SH3PXD2B RTN3 PLCG1 KIRREL1 TFRC MIR584 BCL2L10 NR5A1 NONO FXR2 ADSS2 UBE3D KLRD1 KAT2A SLC25A1 DDB2 ATF2 TMEFF2 GABRA1
MIR20A RNH1 UBE3A CD2AP MYO18A ZNF24 DAG1 MSH3 OTOF AMY2A TLN1 IGHV1-69 ROCK1 MAPK1 CREB3 ACTC1 BDNF ALB APOB STING1 CMA1 KDM2A EGFR MAP2K1 CDC23
SCNN1A NSD1 YWHAQ VIM MMACHC DFFB TNNI3 ASGR2 LGR5 APOE RUSC1 NR3C1 SERPINA1 SNAI1 IL10 RASA1 CRYZL1 PROC HDAC1 ACE2 ARIH2 C4A FOXD2 DICER1 NLGN3
PSEN2 H2AX ZBTB17 EGLN1 HSPD1 SYK NFATC2 ABCG2 SMAD3 NDEL1 TAPBP FHL3 LPA PRDM9 SOX10 TTR BHLHE40 PDCD6IP CAVIN1 TTPA CYP1A1 FLT3 RAD1 TWIST1 TRIM27
ITGA6 MIR148A ETS1 MASP1 GABBR1 AICDA UPF1 LILRA5 BIRC3 LGALS1 DDIT3 MET SLC5A5 IL7 SIGMAR1 CXCL8 F3 LCMT2 SUOX HSPB1 BCL2 TJP2 CHRM3 ATXN1 SLC10A2
C1QC AMOT CCR1 A1CF DROSHA AKT1 ADD1 LTBR STAT2 ACKR5 NCF1C PHF19 PLCB1 DMTN EIF4ENIF1 LRP4 NRG1 TRA S100A4 PTEN LMAN1 SGPL1 TRIB2 ETV4 DCX
SYN1 GLIPR1 TXNDC5 CSTA SCARB1 USF1 CD4 FANCE KLRK1 PTHLH SLC48A1 NUCLEOLIN GGA3 MRPS5 IFNGR1 S100A7 PON1 PPP1R13B AGER NPC2 RTN1 PDLIM7 RHOA FXR1 NOD2
SELP SORBS1 UBASH3B AP4M1 MCM10 MC1R AIPL1 APH1A UBD DOK1 RBBP4 RNLS RAP2C AURKA CCNB1 ABCE1 RBPJ FOXM1 HIP1 BRCA1 CDC27 PLAU ESR1 IFNG JAK3
OGT BAK1 F8 FGF2 LAT RNASE7 IFI16 PLCB3 MAP2K2 STAT6 TGFB3 BRD2 CFP BRD4 SLC15A1 OMD MCFD2 ATF1 MMP16 ANGPT2 FOXE1 SS18 BTRC ITGA2 GALK2
SERPINB3 TCF7L2 RPLP1 BMP2 FTH1 HLA-DQA1 ADGRB3 MLLT3 ISOC2 UBXN7 KMT2D CABP1 ITGAL MAPK12 F8A1 LGALS3 IL6R SORT1 IL6 COX4I2 CFTR ITGB4 C3 TIAL1 BCAR3
MRTFA NCOR2 XPO1 STUB1 PNKP FUT3 SKP1 CD3G UBR4 C1QBP RNPS1 TP53BP2 PEX19 MMP3 PEX14 KDR TRB PRNP FADS2 MUC2 GPX1 JUN ATP2A1 RNU1-1 TFR2
E2F8 KCNH1 GABARAPL2 CD47 SLC9A5 MAPRE1 BRCA2 GEMIN2 WFIKKN1 APC GOLPH3L SMC3 FOS PLEK2 OBSL1 PTX3 MAVS CACNA1C PDGFRA UBC ZNF224 MCL1 CLTA HEXIM2 TNFSF10
IL17F APOM MIR200B PTGES3 HNF1A KPNA1 POLH S100A11 COL4A3 CCL5 MYO10 ANKS3 TIA1 PLAT ABCC1 NR2F2 ITGA7 IL4 MORF4L1 HOXA9 TLR9 TNFSF11 SOX5 PSIP1 TSG101
ELANE ECE1 ITSN2 PIK3R2 CBX5 MIR146A EIF3E MAPT FCN1 TNIP1 MIR155 GRB2 OR1G1 CSNK2A1 ADAP1 IRF2 MSMB LAMC2 EPOR TP63 DAZAP1 PABPC1 VCX3A SHCBP1 MTOR
PNRC1 HINT1 CLSPN MARCKS E2F7 PECAM1 CUX1 PTBP1 MLLT6 HSF4 NCF1 LRP1 IGFBP3 AKAP1 ZNF148 AGTR2 SIRT3 REN PKM ITGA2B CDC37 PRMT2 ATR ITSN1 GRIN1
ALAS2 YY2 FAS SLC6A4 TRAF1 PLAUR ADORA2A ITGAV HAUS8 ICAM1 LILRB2 PSG5 IDO1 NEO1 HLA-G CYP2D6 TAB3 ICAM2 CHMP2A CNR2 FMOD DHX58 GP1BA LRP5 ATXN3
GYPA RAB38 SECISBP2 STIP1 SLC5A1 SNX4 SETD7 F2 PRKACA DDX39B EMD HMGB1 NEDD4L MYO5A ANAPC10 XRCC5 TP73 KANK1 YEATS4 NLGN4X SNCG RAPGEF3 HDAC8 SMAD1 QDPR
GBF1 TNFRSF11B CD28 SLC39A4 C4B FERMT3 RAD23B TERF2 UBE2G2 PARD3 CCND1 GIPC1 MSN TFAP2C ESRRA LDLR APOA2 IL17A POT1 CCR3 TLR4 CBL HAX1 PPP1CC CBX1
CD81 MAPK14 SEPTIN9 PTMA PARP1 GNAI1 LY86 ATP5F1A F5 ANXA5 ITGB2 IRF3 HES1 ABCB1 UHRF1 SMO MIR9-1 MBNL1 MAPK3 HBP1 UCMA BOC DAZ1 APOA5 HLA-B
TYK2 PRKCB STAMBPL1 RAB5A HSP90AA2P NEDD4 LMO2 LY75 PLK1 CARD11 SIX1 CLCN5 MTA1 HCAR2 EPS15 MXD1 CR1 PLN CTSG CEACAM1 TRPM7 CPEB1 AGT CEACAM6 KPNA6
ZFP36 BCL9 CBFB PARVA GDF7 XPA PCNT ADAM12 S100A12 ASAP1 FGF18 OSM PRKDC ELAVL1 CX3CR1 HDAC6 PLAAT3 MAP3K5 GOPC ANXA2 NREP LYN EFEMP1 PAWR BCAR1
GRK6 CA9 DDX39A RNASE3 DUSP4 CRKL SLC2A4RG MYBPC3 MIRLET7G COL9A1 CANX IAPP GIT1 GPER1 LIN28B SARM1 HYI FKTN ADNP EVPL LMNA SERTAD1 PPL S100A6 DEFB103B
ADIPOQ RRAD IRF4 PROCR SLC9A1 RNF2 NCOA3 BRD1 PRNCR1 GP6 ENG VEGFA RAD51 MAP2K7 CDCA8 PPP1R13L ATP2A2 IQGAP1 CDC73 ADAMTS13 HLA-E PROS1 KNG1 CFHR1 MIR138-1
TCF23 HNRNPA1 LPL NR4A1 GRB7 TDP1 CEBPB MIR122 FLT1 ACE KIF23 ACD TNIP2 RBP1 MYC TEKT4P2 CYP46A1 CFH ABCC8 CELF1 UXT EIF1 LAIR1 SPN MIR138-2
CASP3 ITGAM ALOX5AP B2M HNRNPD PTBP2 TGFBR2 VHL PTPA CCR5 PRTN3 CENPH OSMR STAR PRDX5 FGFR1 LAMTOR5 AVPR2 E2F3 SP1 CD1D BCL6 CD1B RAB32 RDX
CALM1 CREB1 TGFBR1 CD226 ITGB5 NR1H3 FGF1 POLG2 PI4KA CCL4 PCBP2 MCM2 NRSN1 FERMT2 SPRY2 GAD2 LCN1 VIPR1 ISL1 PARD6A CREBBP RLIM FHL2 HDAC3 CRYAB
CLTC GSTA1 LAMC3 NPR3 EIF2S1 LARP1 SNAI2 BIRC2 PRKCI DLX3 DPP4 LARGE1 HTT GP2 HDGFL3 USF2 PDE8A CASP9 TBX21 TNK2 SH3PXD2A FPR1 KAT5 IGF2R DOT1L
C9orf72 YY1 CSNK1E CSNK1G2 HSF1 RB1 MARK3 NRP1 MID1 NUB1 CHMP3 THRB HMGA1 CERT1 SSTR2 CUL4A DNAH1 SFTPA1 MSL1 PDE3B WRN SLC4A1 CD40LG MSH2 TNFRSF10B
SYT2 IL13 MAGEA3 ARIH1 SCO1 IRF9 EP300 RPA1 PCNA KLK1 HSP90AA1 DRD2 SPOP PRG4 HSPA5 CHEK2 STK11 HTR7 WAS EPHA5 BIN1 TRIM25 PPIA GSTP1 CSNK2A2
VDR APOA1 GSN UPF2 PRG2 IL5 LY9 CRP SRC CBY1 MECOM FGFR2 C1QB STAT3 ALG2 E2F1 TSPY1 LILRB1 F7 NAIP IGF1 CD209 DCP2 TRIM28 ACTG1
BAG3 MYB AKAP7 TPO IL15RA RFX1 GUCY2C VDAC1 FASLG ARRB2 EMSY ERBB4 MATN3 NDE1 LGI1 SERPINB5 COMMD1 DKK1 LDB1 ANGPTL4 SERPINE1 EPB41L2 APCS EFHC1 FUBP1
MC2R APOBEC3G HMGA2 GEMIN5 CYP27B1 HPX CTNNA1 C4BPA MIR663A MIS18A CR2 CUL5 AR CISD1 ALK NFATC1 C3AR1 ITGB1 ITGB3 DDB1 MMP7 GTF2E2 ATOX1 STAT5A TRRAP
WT1 PBRM1 NLRP1 TMEM201 CAMP TNC RAET1E CLEC4G NDP RAF1 TNIP3 HNRNPA2B1 PYGO1 DVL2 CX3CL1 AKT1S1 TF PTPN12 SFPQ IL15 YIPF5 C9 PCSK9 AP2A2 ERBB3
OBP2A IGFL1 COL18A1 TBP CREM ZNF395 ARHGDIA DDX3X SYT7 TNF REV1 HUS1 H2BC21 YWHAZ EBNA1BP2 BAIAP2L1 H4C14 DHX36 PGR CD274 RPS16 CAND1 TAF1 GART E2F2
RPTOR IRF1 CEBPA RPS3 L3MBTL2 GH1 TPTE2 HLA-DRB4 ITGA5 PTH1R AGO2 CD14 FOXP3 NR0B1 LMAN2 INSC APOA4 AATF MMP1 VCAN IL2 NOLC1 TRPM2 CAV3 DAXX
CHD4 TAB2 IGFBP5 PCGEM1 ARF6 BIRC5 SERPINB4 CDH1 PRB2 SGTA ARHGAP24 GDF6 YBX1 HNRNPK SIRT1 SRY CENPB TOP1 MUC5AC RYR1 SMAD6 DAPK1 LGR4 CDKN2A PRKCA
A2M ANKS6 AHR SMARCB1 SRSF1 SNCA PDGFB BCR SRPK1 NUDT21 AXL RGS7 SP3 NPM1 CRYGS FAF1 ATP6AP2 STAT5B APOH S100A1 ANTXR1 ANPEP C1QA NIN CDK2
OCRL PTTG1 MYO1E ARAF PPP1R2 FERMT1 PTPN6 TERT EZR CTNNB1 H3-4 FDPS NR3C2 RAB1A MRE11 MBL2 LIFR TFF1 RELB MPG EPPIN SSB ADRM1 DENR ZNF350
PIK3R1 PDIA2 GPIHBP1 HNF4A APOC2 EPAS1 NCAM1 APP SOD1 EI24 PHETA1 TJP1 POU4F3 ALOX15B CYP21A2 VCL MITF PIN1 BMI1 MT-TM FCER2 RAC1 PDE4B CEP55 ZMAT3
GALK1 HEXIM1 PDGFA CD163 PRKD2 F12 F10 KCNA2 EIF3J KCNH2 TFPI2 GET3 GLS ICAM4 FCER1A CCL2 CDK5 MMP2 SORL1 FZD1 CD40 CYP24A1
